Phenotype: visceral vascular congestion
Species: Mus musculus
Database: Mouse Genome Informatics, Mammalian Phenotype annotations of single-gene genotypes
Description: obstruction of the normal flux of blood within the blood vessel network of the internal organs enclosed within the cavity of the body, such as the thoracic, abdominal, endocrine, and pelvic organs
Identifier: MP:0010017
Parent terms: is a blood vessel congestion
Child terms with annotated genes: kidney vascular congestion (7); pulmonary vascular congestion (24); liver vascular congestion (19); spleen vascular congestion (3); heart vascular congestion (4)

Genes whose perturbation gives this phenotype (6):
- Morf4l1 (mortality factor 4 like 1): Morf4l1<tm1Kto>/Morf4l1<tm1Kto> PMID:15798182
- Abca5 (ATP-binding cassette, sub-family A member 5): Abca5<tm1Akya>/Abca5<tm1Akya> PMID:15870284
- Hey2 (hairy/enhancer-of-split related with YRPW motif 2): Hey2<tm1Mtc>/Hey2<tm1Mtc> PMID:12454287
- Th (tyrosine hydroxylase): Th<tm1Srt>/Th<tm1Srt> PMID:10212311
- Dnm1l (dynamin 1-like): Dnm1l<Py>/Dnm1l<+> PMID:20585624
- Epas1 (endothelial PAS domain protein 1): Epas1<tm1Rus>/Epas1<tm1Rus> PMID:9808618

Further genes annotated to more specific terms (36):
- Gbe1 (1,4-alpha-glucan branching enzyme 1)
- Cxcr4 (C-X-C motif chemokine receptor 4)
- Trex1 (three prime repair exonuclease 1)
- Shc1 (src homology 2 domain-containing transforming protein C1)
- Ccn3 (cellular communication network factor 3)
- Nos3 (nitric oxide synthase 3, endothelial cell)
- Abca3 (ATP-binding cassette, sub-family A member 3)
- Pecam1 (platelet/endothelial cell adhesion molecule 1)
- Runx2 (runt related transcription factor 2)
- Ptgis (prostaglandin I2 (prostacyclin) synthase)
- Abca12 (ATP-binding cassette, sub-family A member 12)
- Mecom (MDS1 and EVI1 complex locus)
- Gnmt (glycine N-methyltransferase)
- Tfap2b (transcription factor AP-2 beta)
- Lpl (lipoprotein lipase)
- Rap1gds1 (RAP1, GTP-GDP dissociation stimulator 1)
- Gys1 (glycogen synthase 1, muscle)
- Tmem38b (transmembrane protein 38B)
- Ldb3 (LIM domain binding 3)
- Scn5a (sodium channel, voltage-gated, type V, alpha)
- Pdlim7 (PDZ and LIM domain 7)
- Slc14a2 (solute carrier family 14 (urea transporter), member 2)
- Ace2 (angiotensin converting enzyme 2)
- Adipoq (adiponectin, C1Q and collagen domain containing)
- Pikfyve (phosphoinositide kinase, FYVE type zinc finger containing)
- Apela (apelin receptor early endogenous ligand)
- Kras (Kras proto-oncogene, GTPase)
- Epha3 (Eph receptor A3)
- Casz1 (castor zinc finger 1)
- Ptger4 (prostaglandin E receptor 4 (subtype EP4))
- Spta1 (spectrin alpha, erythrocytic 1)
- Lif (leukemia inhibitory factor)
- Slit3 (slit guidance ligand 3)
- Pnpla2 (patatin-like phospholipase domain containing 2)
- Myh10 (myosin, heavy polypeptide 10, non-muscle)
- Bag5 (BCL2-associated athanogene 5)
